Organism: Drosophila melanogaster
Source: FlyBase gene groups

Mitochondrial ribosomal subunits (MRP) (83):
- bonsai (bonsai)
- CG12848 (uncharacterized protein)
- CG14817 (uncharacterized protein)
- CG4679 (uncharacterized protein)
- CG4882 (uncharacterized protein)
- CG6094 (uncharacterized protein)
- CRIF (CR6-interacting factor)
- mRpL1
- mRpL10
- mRpL11
- mRpL12
- mRpL13
- mRpL14
- mRpL15
- mRpL16
- mRpL17
- mRpL18
- mRpL19
- mRpL2
- mRpL20
- mRpL21
- mRpL22
- mRpL23
- mRpL24
- mRpL27
- mRpL28
- mRpL3
- mRpL30
- mRpL32
- mRpL33
- mRpL34
- mRpL35
- mRpL36
- mRpL37
- mRpL38
- mRpL39
- mRpL4
- mRpL40
- mRpL41
- mRpL42
- mRpL43
- mRpL44
- mRpL45
- mRpL46
- mRpL47
- mRpL48
- mRpL49
- mRpL50
- mRpL51
- mRpL52
- mRpL53
- mRpL54
- mRpL55
- mRpL9
- mRpS10
- mRpS11
- mRpS14
- mRpS16
- mRpS17
- mRpS18A
- mRpS18B
- mRpS18C
- mRpS2
- mRpS21
- mRpS22
- mRpS23
- mRpS24
- mRpS25
- mRpS26
- mRpS28
- mRpS29
- mRpS30
- mRpS31
- mRpS33
- mRpS34
- mRpS35
- mRpS5
- mRpS6
- mRpS7
- mRpS9
- mt:lrRNA
- mt:srRNA
- tko (technical knockout)

Cytoplasmic ribosomal subunits (CRP) (94):
Rack1, RpL10, RpL10Aa, RpL10Ab, RpL11, RpL12, RpL13, RpL13A, RpL14, RpL15, RpL17, RpL18, RpL18A, RpL19, RpL21, RpL22, RpL22-like, RpL23, RpL23A, RpL24, RpL24-like, RpL26, RpL27, RpL27A, RpL28,
RpL29, RpL3, RpL30, RpL31, RpL32, RpL34a, RpL34b, RpL35, RpL35A, RpL36, RpL36A, RpL37-1, RpL37-2, RpL37A, RpL38, RpL39, RpL4, RpL40, RpL41, RpL5, RpL6, RpL7, RpL7-like, RpL7A, RpL8,
RpL9, RpLP0, RpLP0-like, RpLP1, RpLP2, RpS10a, RpS10b, RpS11, RpS12, RpS13, RpS14a, RpS14b, RpS15, RpS15Aa, RpS15Ab, RpS16, RpS17, RpS18, RpS19a, RpS19b, RpS2, RpS20, RpS21, RpS23, RpS24,
RpS25, RpS26, RpS27, RpS27A, RpS28-like, RpS28a, RpS28b, RpS29, RpS3, RpS30, RpS3A, RpS4, RpS5a, RpS5b, RpS6, RpS7, RpS8, RpS9, sta

Gene group: Ribosomal subunits (RP)
Identifier: FBgg0000130
Child terms with annotated genes: Mitochondrial ribosomal subunits (MRP) (83); Cytoplasmic ribosomal subunits (CRP) (94)
